Set: double-stranded DNA binding (GO:0003690)
Species: Caenorhabditis elegans
Database: WormEnrichr library Coexpression Predicted GO Molecular Function 2018
Set type: genes predicted for the term from their co-expression with genes already linked to it

Genes (40):
act-2, ari-1.4, bath-42, bub-3, C01G5.5, cdk-1, drsh-1, dscc-1, dut-1, eri-1, F56F11.4, gld-3, H35B03.2, ify-1, inx-22, lin-54, mcm-10, mei-1, mop-25.3, npp-19, orc-5, pash-1, pcn-1, pig-1, plk-1,
pmlr-1, rad-51, rfc-1, rfc-3, rnh-2, rpa-1, rpb-3, slx-1, sut-6, tbp-1, tdpt-1, tim-1, tsp-12, zen-4, zipt-2.4
